Organism: Sus scrofa
Source: Gene Ontology annotations
Aspect: biological process
Evidence codes: IEA electronic annotation

Genes annotated directly (1):
- ZPR1 (ZPR1 zinc finger): involved in, IEA

GO term: pre-mRNA catabolic process
The chemical reactions and pathways resulting in the breakdown of the unspliced pre-mRNA (pre-messenger RNA).
Identifier: GO:1990261
Synonyms: pre-mRNA decay; unspliced RNA decay
Parent terms: is a RNA catabolic process
